GO term: negative regulation of muscle atrophy
Species: Canis lupus familiaris
Database: Gene Ontology annotations
Description: Any process that stops, prevents, or reduces the frequency, rate, or extent of muscle atrophy.
Identifier: GO:0014736
Parent terms: is a regulation of muscle atrophy; is a negative regulation of muscle adaptation
Regulates: negatively regulates muscle atrophy
Aspect: biological process
Evidence codes: IEA electronic annotation

Genes annotated directly (1):
- HSF4 (heat shock transcription factor 4): involved in, IEA
